Disease: Charcot-Marie-Tooth disease type 2A2B
Species: Mus musculus
Database: Alliance of Genome Resources disease annotations
Description: A Charcot-Marie-Tooth disease type 2 characterized by onset of peripheral neuropathy in the first years of life that has material basis in homozygous or compound heterozygous mutation in the MFN2 gene on chromosome 1p36.22.
Identifier: DOID:0111557
Synonyms: AR-CMT2, Ouvrier type; autosomal recessive Charcot-Marie-Tooth disease, Ouvrier type; axonal Charcot-Marie-Tooth disease, autosomal recessive, type 2A2B; axonal Charcot-Marie-Tooth disease, type 2A2B; CHARCOT-MARIE-TOOTH DISEASE, AXONAL, AUTOSOMAL RECESSIVE, TYPE 2A2B; CMT2A2B
Parent terms: is a autosomal recessive disease; is a Charcot-Marie-Tooth Disease Type 2A2
Evidence codes: IEA electronic annotation

Associated genes (2):
- Mfn1 (mitofusin 1): implicated via orthology, IEA based on FZO1 (Sce)
- Mfn2 (mitofusin 2): implicated via orthology, IEA based on FZO1 (Sce), MFN2 (Hsa)
